# O-acetyl-ADP-ribose deacetylase activity

Organism: Xenopus tropicalis
Source: Gene Ontology annotations
Aspect: molecular function
Evidence codes: ISS sequence or structural similarity

Catalysis of the reaction O-acetyl-ADP-ribose + H2O = ADP-ribose + acetate. Removes the acetyl group from either the 2'' or 3'' position of O-acetyl-ADP-ribose.

Genes annotated directly (1):
- adprs (ADP-ribosylserine hydrolase): enables, ISS

Identifier: GO:0061463
Parent terms: is a deacetylase activity; is a carboxylic ester hydrolase activity
